Organism: Mus musculus
Source: RegNetwork

Targets (10):
Ep300, Hand1, Hand2, Hey1, Hey2, Maml1, Maml3, Notch1, Nppa, Snw1

Regulator: Heyl (hairy/enhancer-of-split related with YRPW motif-like)
